Organism: Gallus gallus
Source: miEAA, miRBase Seed family mature

microRNAs (1):
gga-miR-1749-5p

microRNA set: GAUAAGG
